Rb-E2F complex
Gallus gallus, Gene Ontology annotations

A multiprotein complex containing a heterodimeric E2F transcription factor and a Retinoblastoma (Rb) family member. This complex is capable of repressing transcription of E2F-regulated genes in order to regulate cell cycle progression.

Identifier: GO:0035189
Synonyms: retinoblastoma-E2F complex
Parent terms: is a RNA polymerase II transcription regulator complex
Aspect: cellular component
Evidence codes: IBA biological aspect of ancestor; IEA electronic annotation; ISS sequence or structural similarity

Genes annotated directly (2):
- RB1 (RB transcriptional corepressor 1): part of, IBA; IEA; ISS
- E2F1 (E2F transcription factor 1): part of, IBA; IEA
